# establishment of protein localization to extracellular region

Organism: Gallus gallus
Source: Gene Ontology annotations
Aspect: biological process
Evidence codes: IEA electronic annotation

The directed movement of a protein to a specific location within the extracellular region.

Genes annotated directly (1):
- LTBP1 (latent transforming growth factor beta binding protein 1): involved in, IEA

Further genes annotated to more specific terms (39):
- ABCA1 (ATP binding cassette subfamily A member 1)
- ADCYAP1 (adenylate cyclase activating polypeptide 1)
- BLOC1S6 (biogenesis of lysosomal organelles complex 1 subunit 6)
- CPLX1 (complexin 1)
- CPLX3 (complexin 3)
- EDNRB (endothelin receptor type B)
- ERP29 (endoplasmic reticulum protein 29)
- FAM3B (family with sequence similarity 3 member B)
- FGG (fibrinogen gamma chain)
- FSHB (follicle stimulating hormone beta subunit)
- FSHR (follicle stimulating hormone receptor)
- GPLD1 (glycosylphosphatidylinositol specific phospholipase D1)
- HNF1A (HNF1 homeobox A)
- HNF1B (HNF1 homeobox B)
- HPS6 (HPS6, biogenesis of lysosomal organelles complex 2 subunit 3)
- MAFA (MAF bZIP transcription factor A)
- MIA2 (MIA SH3 domain ER export factor 2)
- MIA3 (MIA family member 3, ER export factor)
- MON1A (MON1 homolog A, secretory trafficking associated)
- NAGPA (N-acetylglucosamine-1-phosphodiester alpha-N-acetylglucosaminidase)
- NFKBIZ (NFKB inhibitor zeta)
- PARK7 (Parkinsonism associated deglycase)
- PTPRN (protein tyrosine phosphatase, receptor type N)
- PTRF (polymerase I and transcript release factor)
- RAB11FIP2 (RAB11 family interacting protein 2)
- RAB3A (RAB3A, member RAS oncogene family)
- SEL1L (SEL1L ERAD E3 ligase adaptor subunit)
- SELENOT (selenoprotein T)
- SLC30A8 (solute carrier family 30 member 8)
- SNCG (synuclein gamma)
- SNX19 (sorting nexin 19)
- STX1A (syntaxin 1A)
- SVBP (small vasohibin binding protein)
- TANGO2 (transport and golgi organization 2 homolog)
- TMCO7 (transmembrane and coiled-coil domains 7)
- TMEM167A (transmembrane protein 167A)
- TVP23A (trans-golgi network vesicle protein 23 homolog A)
- VIP (vasoactive intestinal peptide)
- WLS (wntless Wnt ligand secretion mediator)

Identifier: GO:0035592
Synonyms: establishment of protein localisation in extracellular region; establishment of protein localization in extracellular region
Parent terms: is a establishment of protein localization
Child terms with annotated genes: protein secretion (39)
